# Rho Kinase Inhibitor IV

Organism: Homo sapiens
Source: DSigDB
Evidence: kinase inhibitor profiling, RBC panel

Targets (2):
- ROCK1 (Rho associated coiled-coil containing protein kinase 1): 3.44% of control activity at 0.5uM
- ROCK2 (Rho associated coiled-coil containing protein kinase 2): 3.22% of control activity at 0.5uM
